myoblast differentiation (GO:0045445)
Gallus gallus, miEAA, GO Annotations indirect mature

microRNAs (1):
gga-miR-124a-3p
